Organism: Homo sapiens
Source: LncTarD

Targets, other relation (2):
- H1-2 (H1.2 linker histone, cluster member): Hepatocellular carcinoma, interact with protein, cell proliferation(+); PMID 30718359
- IGF2BP1 (insulin like growth factor 2 mRNA binding protein 1): Hepatocellular carcinoma, interact with protein, cell proliferation(+); PMID 30718359

Regulator (lncRNA or gene): TCAM1P-004 (testicular cell adhesion molecule 1, pseudogene)
